# GDP-L-fucose biosynthetic process

Organism: Caenorhabditis elegans
Source: Gene Ontology annotations
Aspect: biological process
Evidence codes: IDA direct assay; IEA electronic annotation

The chemical reactions and pathways resulting in the formation of GDP-L-fucose, a substance composed of L-fucose in glycosidic linkage with guanosine diphosphate.

Genes annotated directly (3):
- bre-1 (GDP-mannose 4,6 dehydratase 1): involved in, IDA PMID:16650000; IEA
- ger-1 (GDP-L-fucose synthase): involved in, IDA PMID:16650000
- gmd-2 (GDP-mannose 4,6 dehydratase 2): involved in, IDA PMID:16650000; IEA

Further genes annotated to more specific terms (2):
- K03H1.13 (GDP-fucose pyrophosphorylase domain-containing protein)
- C26D10.4 (GHMP kinase N-terminal domain-containing protein)

Identifier: GO:0042350
Synonyms: GDP-L-fucose anabolism; GDP-L-fucose biosynthesis; GDP-L-fucose formation; GDP-L-fucose synthesis
Parent terms: is a nucleotide-sugar biosynthetic process; is a GDP-L-fucose metabolic process
Child terms with annotated genes: 'de novo' GDP-L-fucose biosynthetic process (3); GDP-L-fucose salvage (2)
